# PSTPIP2

Organism: Homo sapiens
Source: Harmonizome dataset Pathway Commons Protein-Protein Interactions
Set type: interacting protein
Association: protein-protein associations from low-throughput or high-throughput protein-protein interaction data
Measurement: association by data aggregation

proline-serine-threonine phosphatase interacting protein 2.  (NCBI Entrez Gene Database, 9050)

Genes (625):
ABCF1, ABCF3, ABRAXAS2, ACTB, ACTL6A, ACTR1A, ACTR2, ADNP, AFG2A, AGER, AHNAK, AKAP8, ANAPC1, ANAPC2, ANAPC7, ANLN, ANXA11, ANXA7, AP1B1, AP2A1, AP2A2, AP2B1, AP2M1, ARAP1, ARCN1,
ARFIP1, ARGLU1, ARHGAP12, ARHGAP20, ARHGEF1, ARHGEF2, ARID1A, ASAP1, ASAP2, AURKB, BABAM2, BAZ1A, BCAS2, BCLAF1, BCR, BID, BRD2, BRD4, BRD7, BRD8, BTAF1, BTK, BUB1, BUB1B, BUB3,
BZW1, CAD, CAPG, CAPZA1, CARD10, CBL, CBLB, CCNB1, CCT2, CCT3, CCT4, CCT5, CCT6A, CCT7, CCT8, CD2AP, CDC16, CDC20, CDC23, CDC27, CDC5L, CDC73, CDK9, CDKN2AIP, CHD1L,
CHD8, CHEK1, CHERP, CKAP5, CLASP1, CLINT1, CLPX, CNOT1, CNOT10, CNOT12, CNOT3, COPA, COPB1, COPB2, COPG1, COPG2, COPS5, CPSF2, CPSF3, CPSF7, CRK, CSE1L, CSK, CSRP1, CSTF3,
CTNNA1, CTNND1, CTTN, CUL1, CWC15, DARS1, DCTN2, DDB1, DDX17, DDX19A, DDX19B, DDX39A, DDX39B, DDX3X, DDX41, DDX42, DDX47, DDX5, DDX6, DEPDC7, DIAPH1, DIDO1, DMAP1, DNAJA1, DNAJA2,
DNM1, DNM1L, DNM2, DNM3, DOCK4, DOCK5, DOCK8, DRG1, DSP, DTYMK, DYNC1H1, DYNC1LI1, DYNC1LI2, ECT2, EDC4, EEF1A1, EFTUD2, EGFR, EHD1, EHD4, EHMT1, EIF2B4, EIF2D, EIF2S3, EIF3B,
EIF3G, EIF3I, EIF4A1, EIF4A2, EIF4A3, EIF4G2, EIF5B, ELAVL1, ELF2, ELMO2, ELP1, ENAH, EPB41L3, EPPK1, EPS15L1, EPS8L2, ERAL1, ERCC1, ERCC6L, ERRFI1, ETF1, ETV6, EWSR1, EXOC2, EXOC4,
EXOC5, EXOC7, EXOSC10, FAF1, FANCD2, FANCI, FASN, FAU, FEN1, FERMT1, FGD6, FHOD1, FRS2, FUS, FYB1, GAB1, GAB2, GAPDH, GAREM1, GAREM2, GATAD2A, GCN1, GEMIN4, GEMIN6, GIT1,
GMPS, GNAS, GNB3, GOLGB1, GPS2, GRB2, GSDME, GTF2I, GTF3C2, GTF3C5, GTPBP1, GULP1, HACD3, HAUS7, HBS1L, HDAC1, HDAC2, HDLBP, HELLS, HGS, HIC2, HIP1R, HIRA, HLTF, HNRNPA2B1,
HNRNPC, HNRNPF, HNRNPH1, HNRNPK, HNRNPM, HNRNPU, HSP90AA1, HSP90AB1, HSP90B1, HSPA12A, HSPA5, HSPA6, HSPA8, HSPB1, HSPD1, HSPG2, HUNK, HUWE1, IGF2BP1, ILF2, INPPL1, INTS1, INTS3, INTS6, INTS8,
IPO5, IPO7, IPO9, IQGAP1, IRS1, IRS2, IRS4, ITPK1, KANSL1, KDM1A, KHDRBS1, KIF11, KIF21A, KIF2C, KIF4A, KIRREL1, KNL1, KPNA2, KPNB1, KRT33A, KRT36, LAS1L, LCP2, LENG9, LIMS1,
LMNA, LMO7, LRRC1, LRRC40, LRRK1, LRWD1, MACF1, MAD1L1, MAGEE2, MAP2K4, MAP2K7, MAP4K3, MAP4K5, MAP7, MARK2, MATR3, MDN1, MED12, MED12L, MED16, MED4, MELK, MPP2, MRE11, MSH2,
MSH6, MTA2, MTA3, MTREX, MVP, MYBBP1A, MYCBP, MYH9, MYO15B, MYO1C, MYO1D, NACC1, NAT10, NBN, NCAPD2, NCAPH, NCKAP1, NCKIPSD, NCOR1, NDC80, NELFB, NF1, NFKB2, NIBAN2, NIPBL,
NISCH, NONO, NPM1, NRF1, NRG1, NSF, NSUN5, NUDC, NUDT21, NUF2, NUP107, NUP155, NUP93, ODR4, ORC2, ORC3, OXSR1, PAK4, PARP1, PARVA, PARVB, PCBP1, PCBP2, PCNT, PDLIM7,
PELO, PFKM, PFKP, PHGDH, PICALM, PIK3AP1, PIK3C2B, PIK3CA, PIK3CB, PIK3R1, PIK3R2, PIK3R3, PKN2, PLCG1, PLEC, PLK1, PLRG1, PNN, POLD1, POLR1C, POLR3D, POLR3E, PPFIA1, PPM1B, PPM1D,
PPP1CA, PPP1CC, PPP1R9B, PPP2R1A, PPP5C, PRCC, PRKCD, PRKDC, PRP4K, PRPF19, PRPF3, PRPF6, PRPF8, PSMC1, PSMC2, PSMC3, PSMC4, PSMC5, PSMC6, PSMD1, PSMD11, PSMD12, PSMD13, PSMD2, PSMD3,
PTBP1, PTBP2, PTBP3, PTPN11, PTPN12, PTPN18, PTPRA, PTPRJ, PUM1, RACGAP1, RAD18, RAD50, RADIL, RALY, RANBP2, RANGAP1, RAVER1, RBBP4, RBBP5, RBBP6, RBBP7, RBM17, RBM39, RBM4, RBM45,
RBM7, RBMX, RCOR1, RFC2, RFC3, RFC4, RFC5, RFX1, RFX5, RIF1, RNF130, RNF17, RNF32-DT, ROCK2, RPL13, RPL22, RPL24, RPL31, RPLP0, RPS13, RPS6KA4, RPS6KB2, RTCB, RUVBL1, RUVBL2,
RXRB, SART1, SCAF8, SCRIB, SCYL2, SEC16A, SEC23A, SEC24C, SEH1L, SENP3, SEPTIN9, SETX, SF3A1, SF3A2, SF3A3, SF3B1, SF3B2, SF3B3, SFI1, SFPQ, SH2D5, SH3PXD2A, SH3PXD2B, SHBG, SHC1,
SHROOM3, SIN3A, SIRPA, SKAP2, SLAIN2, SLC25A13, SLC25A5, SLC25A6, SMARCA5, SMARCAD1, SMARCB1, SMARCC1, SMARCC2, SMARCD1, SMARCE1, SMC1A, SMC2, SMC3, SMC4, SMCHD1, SMN2, SNAPC4, SNRNP200, SNRNP40, SNRNP70,
SNRPA, SNRPA1, SNRPD1, SNRPD3, SNRPE, SNW1, SNX12, SNX18, SNX2, SOS1, SOS2, SPEN, SPINDOC, SPTA1, SPTAN1, SPTBN1, SREK1, SRP54, SRP68, SRP72, SRRM1, SRSF1, SRSF4, SRSF7, SSUH2,
STAB1, STAG2, STAMBP, STAT3, STK24, SUGT1, SUMO1, SUPT16H, SYMPK, SYNJ1, TAB1, TAF15, TAF5L, TANC2, TARDBP, TBL1XR1, TCP1, TEC, TFG, THAP1, THRAP3, TIAL1, TLN1, TLN2, TMOD3,
TMPO, TNFAIP2, TNPO1, TPR, TPX2, TRAP1, TRIM21, TRIM28, TRIP13, TRMT1L, TRRAP, TRUB1, TSG101, TTYH2, TUBA1C, TUBA4A, TUBB, TUBB4B, TUBG1, TUBGCP2, TUBGCP3, TUBGCP4, TWF1, U2AF1, U2AF2,
U2SURP, UBA5, UBASH3B, UBC, UBE2M, UBE2N, UBE2S, UBL4A, UBN1, UBR4, UCHL5, UMPS, UNC45A, UPF1, UPF2, USO1, USP10, USP24, USP39, USP9X, USP9Y, VAV3, VIM, VPS33A, VPS33B,
VPS36, VPS51, WASL, WDR18, WDR33, WDR44, WDR6, WDR77, WIPF1, WIPF2, WIPF3, WRNIP1, XPO5, XRN2, YEATS4, YLPM1, YWHAB, YWHAE, YWHAG, YWHAH, YWHAQ, YWHAZ, ZBTB7C, ZC3HC1, ZNF638

Link: http://www.ncbi.nlm.nih.gov/gene/9050
